Relations of Homo sapiens GALNT1 in curated interaction databases, through Pathway Commons

GALNT1 interacts with ARMC6 (BioGRID) [PMID 33961781]; B3GNT3 (BioGRID) [PMID 33961781]; BRINP2 (BioGRID) [PMID 33961781]; CD70 (BioGRID) [PMID 33961781]; CELA3A (BioGRID) [PMID 33961781]; CLEC2B (BioGRID) [PMID 33961781]; CST9L (BioGRID) [PMID 33961781]; DHH (BioGRID) [PMID 33961781]; ELAVL1 (BioGRID) [PMID 19322201]; EXTL3 (BioGRID) [PMID 33961781]; FAM174A (BioGRID) [PMID 33961781]; FFAR1 (BioGRID) [PMID 33961781]; GALNT13 (IntAct/BioGRID) [PMID 28514442, 33961781]; GINM1 (BioGRID) [PMID 26186194]; GPR35 (BioGRID) [PMID 33961781]; HLA-C (BioGRID) [PMID 33961781]; HLA-DRA (BioGRID) [PMID 33961781]; KCTD10 (BioGRID) [PMID 31280863]; LMBR1L (BioGRID) [PMID 31073040]; LPAR2 (BioGRID) [PMID 33961781]; LYZL2 (BioGRID) [PMID 33961781]; MMP14 (BioGRID) [PMID 33961781]; MOV10 (BioGRID) [PMID 22658674]; MUC1 (HPRD) [PMID 9295285]; NAGA (BioGRID) [PMID 33961781].
GALNT1 interacts with NMRAL1 (BioGRID) [PMID 33961781]; NUBP2 (BioGRID) [PMID 33961781]; NXF1 (BioGRID) [PMID 22658674]; NYX (BioGRID) [PMID 26186194, 33961781]; OTOA (BioGRID) [PMID 33961781]; P2RX4 (IntAct/BioGRID) [PMID 26186194, 28514442, 33961781]; P2RY8 (BioGRID) [PMID 33961781]; PDE2A (BioGRID) [PMID 33087821]; PILRB (BioGRID) [PMID 33961781]; PRSS22 (BioGRID) [PMID 33961781]; PTPRF (HPRD) [PMID 9295285]; REEP5 (BioGRID) [PMID 33961781]; SEC23A (IntAct) [PMID 9472029]; SEC23B (BioGRID) [PMID 9472029]; SPPL2B (BioGRID) [PMID 33961781]; TGOLN2 (BioGRID) [PMID 35696571]; TMEM150A (BioGRID) [PMID 33961781]; TMPRSS11B (BioGRID) [PMID 33961781]; TNFAIP3 (IntAct/BioGRID) [PMID 30561431]; TRIM25 (BioGRID) [PMID 29117863]; TRIM67 (BioGRID) [PMID 36215168]; TUBA1C (BioGRID) [PMID 33961781]; VSIG4 (BioGRID) [PMID 33961781].